Organism: Homo sapiens
Source: Harmonizome dataset CTD Gene-Chemical Interactions
Set type: chemical
Association: gene-chemical associations by manual literature curation
Measurement: association by literature curation

Genes (82):
ABL1, AGT, AKT1, APP, ATG7, BAK1, BAX, BCL2, BCL2L1, BECN1, CASP3, CASP6, CASP9, CCND1, CCND3, CD38, CDK4, CDK6, CDKN1A, CEBPA, COL1A1, CXCL8, CYP19A1, DDIT3, EEF2,
EGFR, EIF4E, EIF4EBP1, ELAVL1, FGF1, FGF2, FOS, GCLC, GDF15, GPT, HMOX1, HNRNPK, HSPA5, IFNA2, IL12B, IL2, IRS2, JUN, LDLR, MAP2K1, MAPK1, MAPK14, MAPK3, MAPK8, MAPK9,
MARCKS, MIF, MMP2, MTOR, NCF2, NFE2L2, NOX1, NQO1, NTS, P2RY1, PARP1, PLD1, PLSCR1, PPARG, PRDX1, PRKCD, PRKCQ, PTGS2, RAF1, RB1, RPS6KB1, RPS6KB2, RUNX2, SLC18A2, SOD2,
STS, TGFA, TH, TRPV1, TYR, VEGFA, XIAP

Gene set: rottlerin
A chromenol that is 2,2-dimethyl-2H-chromene substituted by hydroxy groups at positions 5 and 7, a 3-acetyl-2,4,6-trihydroxy-5-methylbenzyl group at position 6 and a (1E)-3-oxo-1-phenylprop-1-en-3-yl group at position 8. A potassium channel opener, it is isolated from Mallotus philippensis. (Chemical Entities of Biological Interest Ontology, CHEBI_8899)
Link: http://ctdbase.org/detail.go?type=chem&acc=C085746
